Quinine
Homo sapiens, Enrichr library IDG Drug Targets 2022

Set type: protein targets of a drug or compound
Resource: https://drugcentral.org/

Genes (9):
ABCB1, HBA1, KCNB2, KCNH2, SCN1A, SCN2A, SCN3A, SLC22A1, SLC29A4
